Organism: Homo sapiens
Source: KEA3, ARCHS4.coexp library
Content: genes co-expressed with the kinase across public RNA-seq samples

Co-expressed genes (300):
INF2 RAI1 RAB35 NEURL4 MARK2 SUPT6H UBE2Z NHSL3 NCOR2 STK11 SYMPK CALR LAMB2 PXN CAPN15 PPP6R1 CHD3 HIRA RABL6 TNRC18 ZNF768 HDGF APH1A PHRF1 SREBF1
CENPB STARD10 HNRNPAB CDC42BPG UBE2M SCRIB SACK1H LDB1 NOP9 GLYR1 U2AF2 RNF40 CHMP4B MAP3K11 SLC2A4RG ISY1-RAB43 CAPN1 PKD1P1 PRR12 WDTC1 CTDSP1 BTBD2 NUMA1 OGFR SRRT
IRF2BP1 SBNO2 PCNX3 NELFB GATAD2A XAB2 LMNB2 SF1 SULF2 PPP1R12C GNAI2 NACC1 ERGIC1 MXD4 ATAD3A TMEM259 LASP1 GIT1 ZDHHC8 CANT1 NHERF2 IMPDH1 EIF3C NIBAN2 EIF3B
CUEDC1 VARS1 KDM5C FAM120A CLCN7 MAN1B1 CARM1 HNRNPUL2 HDLBP LRP10 CAPNS1 FBRS DYNLL2 DVL1 ESRRA TSPAN17 CIZ1 AP1S1 SLC4A2 UPF1 ZNF316 SKI PPP1R14B GPR107 CORO1B
MAP2K2 FLNA NUCB1 G6PD CLPTM1 CPSF1 ACIN1 PIK3R2 MYH9 RAB1B SCYL1 ZNF598 GCN1 ABL1 NFE2L1 LAMP1 USP5 ZBTB12 WDR1 LRP5 ANAPC2 ZNF787 SGSM2 PSMD3 ITPR3
BCAR1 BLTP2 PRRC2B KMT2B GRINA EIF4H KHSRP ARFGAP1 MTA2 FLII LZTS2 STRN4 DNAJC5 SEPTIN9 MTA1 SLC27A4 FBXL19 PKN1 TLN1 INCENP PLCB3 CNOT12 HSPB1 AKT1S1 SBF1
CPT1A GRK2 PREX1 DCAF15 MYO1C DLST ATXN2L TRAF7 EIF4G1 IRAK1 RPS6KA4 PLCG1 LMF2 ADAM15 VAV2 ATN1 SH3GLB2 PIEZO1 KRT8 SART1 HNRNPUL2-BSCL2 CSDE1 ZNF664 TKT SMG5
RAB5C LSM14B SH3GL1 MOGS EHBP1L1 GIPC1 NDOR1 CSNK1G2 CD151 USF2 SCAF1 CEP170B MBTPS1 MINK1 DAZAP1 PACS1 RARA DUS1L CMTR1 HNRNPUL1 CHPF2 TPD52L2 SMARCD2 BAG6 TRIM28
NCLN SND1 PCBP2 PRKACA CNOT3 DGCR2 EPHB4 PLXNB2 EML3 INO80E KLF16 SELENON CLUH CDC42BPB USP19 SH3BP5L MAPKAPK2 SSH3 TBC1D9B TATDN2 DVL3 ZMIZ2 CERS2 TLE5 SNRNP70
REPIN1 PTPA P4HB RXRA PFKL SREBF2 ARF3 MYO9B PBX2 SDF4 CLASRP ITPK1 PGAP6 ZNF512B SLC39A7 SLC38A10 CPSF7 HNRNPL SEC16A TELO2 YKT6 PNPLA6 BCL9L LRRC59 ZC3H7B
DNM2 NDST1 ZDHHC7 ATXN7L3 SEC61A1 UBA1 GSK3A REXO1 ANKRD52 INTS1 SZRD1 PPP1R9B FAM168B MAZ PKM AP3D1 ZNF865 TAOK2 ERF GANAB ZDHHC5 FBRSL1 ACTN4 EXOC7 MAFK
TFE3 ZSWIM8 FKBP4 RAD23B ULK1 INPPL1 GTF3C1 RAVER1 PRKCSH CCAR2 LENG8 WIZ MGAT4B GNB2 TMEM132A SRRM2 SPDEF USP32 UBTF EEF2 GNB1 PRRC2A ZBTB7B DAPK3 MLLT1

Kinase: AKT1 (AKT serine/threonine kinase 1)
